# MP:0000141 abnormal vertebral body morphology

Organism: Mus musculus
Source: Enrichr library MGI Mammalian Phenotype 2017
Set type: genes associated with a phenotype

Genes (25):
Acan, Acp2, Col1a1, Col2a1, Eif2ak3, Fzd9, Gas1, Gli2, GULOP, Hes7, Hspg2, KIAA1217, Loxl3, Mdfi, Nfix, Nkx3-2, Pax1, Plxnd1, Psen1, Pthlh, Sp3, Ssbp3, Traf4, Uncx, Vangl2
